# monooxygenase activity

Organism: Drosophila melanogaster
Source: Gene Ontology annotations
Aspect: molecular function
Evidence codes: IBA biological aspect of ancestor; IDA direct assay; IEA electronic annotation; IKR key residues

Catalysis of the incorporation of one atom of molecular oxygen (O2) into the substrate and the reduction of the other atom of O2 to water.

Genes annotated directly (2):
- Fmo-1 (Flavin-containing monooxygenase 1): enables, IDA PMID:15352153; IBA
- Fmo-2 (Flavin-containing monooxygenase 2): enables, IDA PMID:15352153; IBA

Genes annotated directly: enables, IEA (95):
- CG5235 (uncharacterized protein)
- Coq7 (Coenzyme Q7)
- Cyp12a4 (Cytochrome P450 12a4)
- Cyp12a5 (Cytochrome P450 12a5)
- Cyp12b2 (Cytochrome P450 12b2)
- Cyp12c1 (Cytochrome P450 12c1)
- Cyp12d1-d (Cytochrome P450 12d1 distal)
- Cyp12d1-p (Cytochrome P450 12d1 proximal)
- Cyp12e1 (Cytochrome P450 12e1)
- Cyp18a1 (Cytochrome P450 18a1)
- Cyp28a5 (Cytochrome P450 28a5)
- Cyp28c1 (Cytochrome P450 28c1)
- Cyp28d1 (Cytochrome P450 28d1)
- Cyp28d2 (Cytochrome P450 28d2)
- Cyp301a1 (Cytochrome P450 301a1)
- Cyp303a1 (Cytochrome P450 303a1)
- Cyp304a1 (Cytochrome P450 304a1)
- Cyp305a1 (Cytochrome P450 305a1)
- Cyp308a1 (Cytochrome P450 308a1)
- Cyp309a1 (Cytochrome P450 309a1)
- Cyp309a2 (Cytochrome P450 309a2)
- Cyp310a1 (Cytochrome P450 310a1)
- Cyp311a1 (Cytochrome P450 311a1)
- Cyp312a1 (Cytochrome P450 312a1)
- Cyp313a1 (Cytochrome P450 313a1)
- Cyp313a2 (Cytochrome P450 313a2)
- Cyp313a3 (Cytochrome P450 313a3)
- Cyp313a4 (Cytochrome P450 313a4)
- Cyp313a5 (Cytochrome P450 313a5)
- Cyp313b1 (Cytochrome P450 313b1)
- Cyp316a1 (Cytochrome P450 316a1)
- Cyp317a1 (Cytochrome P450 317a1)
- Cyp318a1 (Cytochrome P450 318a1)
- Cyp49a1 (Cytochrome P450 49a1)
- Cyp4aa1 (Cytochrome P450 4aa1)
- Cyp4ac1 (Cytochrome P450 4ac1)
- Cyp4ac2 (Cytochrome P450 4ac2)
- Cyp4ac3 (Cytochrome P450 4ac3)
- Cyp4ad1 (Cytochrome P450 4ad1)
- Cyp4ae1 (Cytochrome P450 4ae1)
- Cyp4c3 (Cytochrome P450 4c3)
- Cyp4d1 (Cytochrome P450 4d1)
- Cyp4d14 (Cytochrome P450 4d14)
- Cyp4d2 (Cytochrome P450 4d2)
- Cyp4d20 (Cytochrome P450 4d20)
- Cyp4d21 (Cytochrome P450 4d21)
- Cyp4d8 (Cytochrome P450 4d8)
- Cyp4e1 (Cytochrome P450 4e1)
- Cyp4e2 (Cytochrome P450 4e2)
- Cyp4e3 (Cytochrome P450 4e3)
- Cyp4g1 (Cytochrome P450 4g1)
- Cyp4g15 (Cytochrome P450 4g15)
- Cyp4p1 (Cytochrome P450 4p1)
- Cyp4p2 (Cytochrome P450 4p2)
- Cyp4p3 (Cytochrome P450 4p3)
- Cyp4s3 (Cytochrome P450 4s3)
- Cyp6a13 (Cytochrome P450 6a13)
- Cyp6a14 (Cytochrome P450 6a14)
- Cyp6a17 (Cytochrome P450 6a17)
- Cyp6a18 (Cytochrome P450 6a18)
- Cyp6a19 (Cytochrome P450 6a19)
- Cyp6a2 (Cytochrome P450 6a2)
- Cyp6a20 (Cytochrome P450 6a20)
- Cyp6a21 (Cytochrome P450 6a21)
- Cyp6a22 (Cytochrome P450 6a22)
- Cyp6a23 (Cytochrome P450 6a23)
- Cyp6a8 (Cytochrome P450 6a8)
- Cyp6a9 (Cytochrome P450 6a9)
- Cyp6d2 (Cytochrome P450 6d2)
- Cyp6d4 (Cytochrome P450 6d4)
- Cyp6d5 (Cytochrome P450 6d5)
- Cyp6g1 (Cytochrome P450 6g1)
- Cyp6g2 (Cytochrome P450 6g2)
- Cyp6t1 (Cytochrome P450 6t1)
- Cyp6t3 (Cytochrome P450 6t3)
- Cyp6u1 (Cytochrome P450 6u1)
- Cyp6v1 (Cytochrome P450 6v1)
- Cyp6w1 (Cytochrome P450 6w1)
- Cyp9b1 (Cytochrome P450 9b1)
- Cyp9b2 (Cytochrome P450 9b2)
- Cyp9c1 (Cytochrome P450 9c1)
- Cyp9f2 (Cytochrome P450 9f2)
- Cyp9h1 (Cytochrome P450 9h1)
- dib (disembodied)
- Hn (Henna)
- olf413 (olf413)
- Phm (Peptidylglycine-alpha-hydroxylating monooxygenase)
- phtm (phantom)
- ple (pale)
- sad (shadow)
- shd (shade)
- spo (spook)
- spok (spookier)
- Tbh (Tyramine beta hydroxylase)
- Trhn (Tryptophan hydroxylase neuronal)

Shown not to apply (2):
- Cyp9f3 (Cytochrome P450 9f3): enables, IKR PMID:11179683
- Cyp6a16 (Cytochrome P450 6a16): enables, IKR PMID:11179683

Further genes annotated to more specific terms (14):
CG11162, CG1998, cn, Coq6, Fa2h, Ho, Mical, Miox, nero, Nos, PPO1, PPO2, PPO3, stw

Identifier: GO:0004497
Parent terms: is a oxidoreductase activity
Child terms with annotated genes: catechol oxidase activity (4); steroid hydroxylase activity (6); 3-demethoxyubiquinol 3-hydroxylase activity (1); oxidoreductase activity, acting on paired donors, with incorporation or reduction of molecular oxygen, NAD(P)H as one donor, and incorporation of one atom of oxygen (6); oxidoreductase activity, acting on paired donors, with incorporation or reduction of molecular oxygen, reduced flavin or flavoprotein as one donor, and incorporation of one atom of oxygen (6); oxidoreductase activity, acting on paired donors, with incorporation or reduction of molecular oxygen, reduced iron-sulfur protein as one donor, and incorporation of one atom of oxygen (4); oxidoreductase activity, acting on paired donors, with incorporation or reduction of molecular oxygen, reduced pteridine as one donor, and incorporation of one atom of oxygen (3); oxidoreductase activity, acting on paired donors, with incorporation or reduction of molecular oxygen, reduced ascorbate as one donor, and incorporation of one atom of oxygen (4); oxidoreductase activity, acting on paired donors, with incorporation or reduction of molecular oxygen, another compound as one donor, and incorporation of one atom of oxygen (7); deoxyhypusine monooxygenase activity (1); inositol oxygenase activity (1)
